GO term: L-fucose catabolic process
Species: Macaca mulatta
Database: Gene Ontology annotations
Description: The chemical reactions and pathways resulting in the breakdown of L-fucose (6-deoxy-Lgalactose).
Identifier: GO:0042355
Synonyms: L-fucose breakdown; L-fucose catabolism; L-fucose degradation
Parent terms: is a hexose catabolic process; is a L-fucose metabolic process
Aspect: biological process
Evidence codes: IEA electronic annotation

Genes annotated directly (1):
- HSD17B14 (hydroxysteroid 17-beta dehydrogenase 14): involved in, IEA
